Phenotype: cell cycle progression in metaphase: increased duration
Species: Saccharomyces cerevisiae S288C
Database: Saccharomyces Genome Database phenotype annotations
Description: Progression of cells through metaphase during M phase of the mitotic cell cycle.

Genes whose perturbation gives this phenotype (4):
- BIM1 (microtubule-binding protein BIM1): null, classical genetics, metaphase duration increased from 31±10 min in wt cells to 48±22 min in the null mutant PMID:36884292; reduction of function, classical genetics, metaphase duration increased relative to wt and is similar to what is observed in the bim1 null muta PMID:36884292
- CLN3 (cyclin CLN3): repressible, classical genetics, alpha factor block release, increased duration of metaphase in synchronized cells released from a G1 phase arrest where auxin is PMID:38231863
- CDC6 (AAA family ATPase CDC6): repressible, classical genetics, spindle checkpoint delay resulting from a lack of sister chromatid biorientation due to a lack of ki PMID:37018287
- KAR3 (Kar3p): null, classical genetics, metaphase duration increased from 31±10 min in wt cells to 47±18 min in the null mutant PMID:36884292
